microRNA set: NONMMUG028081
Species: Mus musculus
Database: miEAA, NPInter mature

microRNAs (12):
mmu-miR-143-3p mmu-miR-153-3p mmu-miR-216a-5p mmu-miR-216b-5p mmu-miR-22-3p mmu-miR-290a-5p mmu-miR-292a-5p mmu-miR-293-5p mmu-miR-351-5p mmu-miR-448-3p mmu-miR-6367 mmu-miR-6394
